Parapsoriasis
Homo sapiens, Enrichr library Rare Diseases GeneRIF ARCHS4 Predictions

Set type: genes associated with a disease
Resource: https://www.ncbi.nlm.nih.gov/gene/about-generif

Genes (200):
ABCA7, ABTB1, AC018755.18, ACSL1, ADAM8, ADGRE3, ADGRE5, ADGRG3, AKNA, ALOX5, AOAH, AP5B1, APBB1IP, APOBEC3A, APOBR, AQP9, ARAP1, ARHGAP25, ARHGAP27, ARHGAP30, ARHGAP45, ARHGAP9, ARRB2, ATG16L2, BCL6,
C5AR1, CCDC88B, CCR1, CD300LB, CD53, CDC42SE1, CEACAM3, CFP, CHST15, CLEC4E, CLEC7A, CORO1A, CPPED1, CSF2RB, CSF3R, CSK, CTSS, CXCR1, CXCR2, CYBB, CYTH1, CYTH4, DEFA1B, DEFA4, DENND3,
DOCK2, DOCK8, DOK3, DPEP2, DYSF, EFHD2, EHBP1L1, ELF4, EVI2B, FCGR3A, FCGR3B, FFAR2, FGD3, FGL2, FGR, FMNL1, FPR1, FPR2, FRAT1, GBP2, GCA, GLT1D1, GMIP, GNAI2, GPSM3,
GRK2, GRK6, HCK, HCLS1, HK3, HLA-A, HLA-B, HLA-C, HLA-E, HRH2, ICAM3, IL17RA, IL1R2, IL6R, IRF1, ITGAM, ITGAX, JAML, KLF13, LAPTM5, LCP1, LCP2, LILRA1, LILRA2, LILRA6,
LILRB2, LILRB3, LITAF, LRP10, LRRC25, LSP1, LYN, MCL1, MMP25, MNDA, MOB3A, MPEG1, MX2, MXD1, MYD88, MYO1F, MYO1G, MYO9B, NADK, NAMPT, NBEAL2, NCF1, NCF1B, NCF1C, NCF2,
NCF4, NCKAP1L, NFAM1, NLRC4, NLRC5, NOD2, OSCAR, P2RY13, PADI4, PGLYRP1, PIK3CD, PIK3R5, PILRA, PLBD1, PLCB2, PLEKHO2, PLXNC1, PPM1M, PPP1R18, PRKCD, PROK2, PSTPIP1, PTAFR, PTK2B, PTPN6,
PTPRC, R3HDM4, RAC2, RASGRP4, RASSF2, RASSF5, RHOG, RIN3, RIPOR2, RNF149, RPS6KA1, SASH3, SECTM1, SELPLG, SH3BP1, SHKBP1, SIGLEC14, SIGLEC5, SIGLEC9, SIPA1, SIRPB1, SIRPB2, SLC12A6, SMAP2, SPI1,
SSH2, STAT6, STX11, TAGAP, TAP1, TCIRG1, TFEB, TGFB1, THEMIS2, TLR1, TLR6, TLR8, TMEM71, TNFRSF10C, TNFRSF1B, TREM1, TREML2, TYK2, VASP, VNN2, VSIR, WAS, WIPF1, XPO6, ZDHHC18
